GO term: ribonuclease P RNA binding
Species: Candida dubliniensis CD36
Database: Gene Ontology annotations
Description: Binding to RNA subunit of ribonuclease P.
Identifier: GO:0033204
Synonyms: RNase P RNA binding
Parent terms: is a RNA binding
Aspect: molecular function
Evidence codes: IEA electronic annotation

Genes annotated directly (2):
- CD36_82830 (RNA-binding protein): enables, IEA
- POP4 (RNase P/RNase MRP complex subunit): enables, IEA
